Kinase: CDKL4 (cyclin dependent kinase like 4)
Species: Homo sapiens
Database: KEA3, ARCHS4.coexp library
Content: genes co-expressed with the kinase across public RNA-seq samples

Co-expressed genes (300):
HORMAD2, CLK2P1, GIGYF2, NUPR2, SPMIP9, TSSK6, GARIN5B, CCDC185, GOLGA8UP, CCDC63, SPATA19, OSTCP2, SH3GL3, SSUH2, UBQLNL, USP2, GTF2IP20, SPATA31D1, CYLC2, RPL30P2, NT5DC4, IGLV8OR8-1, GOLGA8F, GOLGA6L10, GPR75,
H1-9P, GTSF1L, ZCCHC13, PLCZ1, KIF2B, TMEM191A, RPP40P1, CABYR, ASAP2, DNM1P48, RPL12P25, GOLGA8T, SMC1B, GOLGA6L6, SRRM5, SPATA31C1, LRRC37A6P, MROH5, OR5W1P, CACNG3, PRSS37, AKNAD1, HSFY1P1, SPATA31A1, PTPN20,
SPATA12, NUP210L, TCF3P1, CABS1, CATSPERG, BPIFA3, ANKRD54P1, SPAG16, SLFNL1, TRPM6, ZDHHC19, OR4A14P, OR2H1, POLR1HASP, LRRC37A3, PPIAP3, HOXB13, ACSBG2, MLF1, CLIC4P3, VN1R32P, LPIN1, ALMS1, DUSP21, SPATA31F2P,
MS4A14, GOLGA6B, ZIM2, PGK2, OR7E156P, PRNT, SPATA31F1, SPEM1, TSSK1B, AKR1D1P1, FAM187B, TRIM34, CLECL1, SSMEM1, FNDC8, DNAJB8, STPG3, CCDC134, FSCB, LRRC71, SOX30, GOLGA6L17P, RNF151, CBY2, TBC1D28,
FAM153A, KRTAP25-1, TNP2, NUP210P1, DHRS9, MORN3, TMEM120B, TCP11, FAM81B, LRRC37A11P, SATL1, B9D2, PRM2, PRSS58, CFAP144P1, TBC1D3P2, SMKR1, RNASE11, NT5C1B, SLC25A1P2, REG1CP, TBC1D3P1, ADAM6, HOMER2P2, PCSK4,
LRRC37A9P, DRICH1, DCAF1, DSTNP5, SAXO1, MORC1, GPX5, PRSS54, LRRC37A12P, GOLGA8O, SKP1P1, IFNNP, LELP1, SPZ1, TMCO5B, HNRNPLP2, TBC1D3B, RNF133, ACTL7B, VCX3B, TMEM31, MCF2L2, GOLGA6D, GRAMD1B, YBX1P1,
GOLGA8R, TPPP2, BCRP9, LRRC74A, HSPA4L, GARIN1B, MTPAP, TNP1, DDX4, TBC1D3I, FAM217A, FTH1P16, SPATC1, SPANXN1, GOLGA6L5P, GOLGA8G, GTF2IP2, TXNDC2, PRR30, UBQLN3, GARIN4, SNX33P1, RPS4XP11, DCDC2C, NEFHP1,
CST8, SCART1, CCDC188, HSFY2, RSPH10B2, GOLGA6L2, LRTM3, SPATA31D5P, ACTRT1, USP6, TRIM42, MTND3P8, TSSK2, OR11K1P, MARCHF10, CDKL3, H1-7, SIGLEC18P, ADAD1, CATSPERD, LINC01347, TBC1D3F, GOLGA6L3P, SPANXN5, CTAGE1,
MTCO1P28, SPATA18, VWA3B, TEKT3, KLF8, TBC1D3, ODF1, MTHFD2L, ODAD2, GOLGA6L7, BOD1L2, PPP1R2C, POTED, SAMD12, KRT18P63, NSUN4, TPD52L3, GARIN6, TRIM60P9Y, RAC1P6, ADGRB3, TTLL8, SPATA31E1, HOMER2P1, AGAP13P,
TSKS, SPATA22, HLA-F, ETNK2, ACTRT2, MTND3P4, TPRX1P1, CEP152, TEX38, FUNDC2P2, GARIN3, SMCP, IQUB, LRRIQ4, SPPL2C, MTCO3P46, TTLL6, AKAP4, CCDC169-SOHLH2, PRM1, BORCS8, CCDC196, CCDC162P, IPMK, SNX13,
MYH7B, SPATA31C2, KRT18P55, AKAP1, SIPA1L2, TMPRSS4, CLPB, MTRNR2L11, TBC1D3G, SPATA31D3, SPATA32, GOLGA6A, GOLGA2P6, RPL31P57, NPIPB4, PRM3, ANKRD53, HSPA1L, FAM186A, PROCA1, SPATA31A5, SUN5, RGS22, AXDND1, TEKT5,
RNF148, GOLGA6C, ZC3H10, TMEM191C, GTF2IP12, CIMAP1D, H2AP, GARIN2, GOLGA6L22, CPAP, RPL12P3, SPATA31A3, CALR3, MTND4LP21, SPATA3, UBE2U, ZFR2, CYLC1, SYCP1, DNAJC4, TBC1D26, CCDC187, RGPD8, OR5E1P, IGSF9
